# regulation of crystal cell differentiation (GO:0042689)

Organism: Drosophila melanogaster
Source: FlyEnrichr library GO Biological Process GeneRIF
Set type: genes linked to the term through PubMed papers that mention both

Genes (14):
Antp, asrij, Cdk8, gcm, heix, hh, Larp7, lz, Mlf, N, sd, srp, ush, yki
